Organism: Homo sapiens
Source: miEAA, miRWalk GO mature

microRNAs (7):
- hsa-miR-192-5p
- hsa-miR-335-5p
- hsa-miR-146a-5p
- hsa-let-7b-5p
- hsa-miR-26b-5p
- hsa-miR-135b-5p
- hsa-miR-299-5p

microRNA set: GO0031988 membrane bounded vesicle
